# FOXP1 21924763 ChIP-Seq HESCs Human (part 2 of 2)

Organism: Homo sapiens
Source: Enrichr library ChEA 2022
Set type: target genes near binding peaks of a transcription factor in ChIP experiments
Resource: https://maayanlab.cloud/chea3/

Genes, continued:
MSH2, MSH5, MSL2, MTF2, MTFMT, MTFP1, MTG1, MTHFR, MTMR14, MTMR3, MTMR9, MTNR1A, MTSS1, MTX1, MTX2, MUC1, MUS81, MYADM, MYADML2, MYB, MYBL1, MYBPC2, MYBPC3, MYCBP2, MYCN,
MYD88, MYH7B, MYL12A, MYL12B, MYL2, MYL5, MYL6, MYL6B, MYLK4, MYO10, MYO19, MYO1B, MYO1D, MYO6, MYOM2, MZF1, N4BP1, N4BP2, N4BP2L2, NAA10, NAA15, NAA20, NAA40, NAA50, NAE1,
NAGK, NANOS3, NANP, NAP1L1, NBN, NBPF1, NBPF14, NBPF15, NCAPG2, NCBP2, NCEH1, NCF4, NCOA5, NCR2, NCR3, NCSTN, NDE1, NDOR1, NDRG1, NDUFA13, NDUFA2, NDUFA6, NDUFAB1, NDUFAF3, NDUFB10,
NDUFC1, NDUFC2, NDUFC2-KCTD14, NDUFS1, NDUFS7, NDUFV1, NDUFV2, NDUFV3, NECAB2, NECAP1, NEDD8, NEDD8-MDP1, NEDD9, NEK1, NEK5, NEMF, NES, NEU1, NEURL4, NEUROD2, NEUROG2, NEUROG3, NFATC2IP, NFATC4, NFE2L2,
NFE2L3, NFIX, NFKB2, NFKBIB, NFKBIE, NFKBIL1, NFX1, NGDN, NGLY1, NGRN, NHLRC1, NHLRC3, NHP2, NIPAL3, NIT1, NIT2, NKIRAS2, NKTR, NKX2-2, NLGN1, NMB, NME1, NME1-NME2, NME2, NMNAT2,
NMRAL1, NMT1, NOC3L, NOC4L, NOG, NOL11, NOL3, NOLC1, NOMO2, NOP10, NOP14, NOP2, NOS3, NOTCH2, NOTCH3, NOTUM, NOXA1, NOXO1, NPAS4, NPDC1, NPEPPS, NPLOC4, NPM1, NPTN, NPW,
NQO2, NR4A1, NR6A1, NRBP2, NRGN, NRIP2, NRM, NRP2, NRTN, NSD1, NSFL1C, NSL1, NSUN3, NT5C2, NT5DC1, NTN3, NTSR2, NUDT15, NUDT16L1, NUDT17, NUDT3, NUDT4, NUDT8, NUF2, NUFIP2,
NUP133, NUP153, NUP54, NUP88, NUS1, NUTF2, NXF1, NXN, NXPH3, OAT, OAZ2, OGFOD2, OGFR, OGT, OLFML2A, OMA1, OPA1, OPA3, OPALIN, OPTC, ORAI1, ORMDL3, OSBPL1A, OSCP1, OSGIN1,
OSR2, OST4, OTOS, OTUD1, OTUD6B, OTUD7B, OTX2, OVCA2, OVOL1, OXSM, OXTR, P2RX1, P2RX6, PA2G4, PABPC1, PABPN1, PACS1, PACS2, PACSIN1, PAFAH2, PAIP2, PALB2, PANK3, PAOX, PAQR3,
PAQR4, PARL, PARN, PARP1, PARP16, PARP2, PARP3, PATL2, PATZ1, PAX3, PAX4, PAX5, PBLD, PBX2, PCBD1, PCBD2, PCBP4, PCCB, PCDH19, PCDH8, PCDHAC1, PCDHGA11, PCDHGA8, PCDHGB7, PCGF1,
PCGF2, PCMTD1, PCNA, PCSK1, PCSK7, PCSK9, PDCD6IP, PDCL3, PDE1B, PDE4DIP, PDE8A, PDGFD, PDIK1L, PDK1, PDK3, PDLIM2, PDLIM5, PDLIM7, PDP2, PDS5A, PDS5B, PDSS2, PDXDC1, PDXK, PDXP,
PDZD7, PDZK1IP1, PEBP4, PENK, PER1, PET117, PEX11G, PEX3, PEX5, PFDN2, PFKFB3, PFKFB4, PFKL, PGA3, PGAP3, PGBD2, PGBD4, PGC, PGF, PGK1, PGP, PGPEP1L, PGRMC2, PGS1, PHC2,
PHF1, PHF23, PHF3, PHGR1, PHIP, PHLDA2, PHLDA3, PHLPP1, PHPT1, PIAS3, PICALM, PIGF, PIGO, PIGU, PIGW, PIH1D1, PIK3IP1, PIM1, PINX1, PIP4K2B, PIP5K1A, PIP5K1C, PITPNC1, PITRM1, PITX3,
PKD1, PKIB, PKLR, PKMYT1, PKN2, PKN3, PLA2G15, PLCB2, PLCD3, PLCXD1, PLD2, PLEKHA1, PLEKHA5, PLEKHB1, PLEKHG4, PLEKHH3, PLEKHJ1, PLEKHM3, PLK2, PLK3, PLLP, PLOD3, PLVAP, PLXNB1, PLXNB2,
PMAIP1, PMEPA1, PMF1, PMF1-BGLAP, PML, PMP22, PMPCA, PNKP, PNLDC1, PNN, PNPLA6, POFUT3, POFUT4, POLA1, POLDIP3, POLE, POLH, POLR2A, POLR2E, POLR2H, POLR2I, POLR2J, POLR2J3, POLR2L, POLR3B,
POLR3E, POLR3GL, POLR3H, POMZP3, POP5, POP7, POR, PPA1, PPARD, PPFIA3, PPIA, PPIB, PPIL4, PPM1A, PPM1E, PPM1F, PPM1J, PPM1L, PPM1M, PPP1CC, PPP1R11, PPP1R12A, PPP1R12C, PPP1R15B, PPP1R1A,
PPP1R1B, PPP1R3B, PPP1R3D, PPP1R9B, PPP2CA, PPP3CC, PPP4C, PPP4R1, PPP5C, PPP6C, PPP6R2, PPRC1, PPY, PRCC, PRCD, PRCP, PRDM1, PRDM12, PRDM4, PRDM7, PRDM8, PRELID2, PRELP, PRICKLE4, PRKAB1,
PRKAB2, PRKACA, PRKAG1, PRKCG, PRKCI, PRKDC, PRKRIP1, PRLHR, PRMT1, PRND, PROCA1, PROX1, PRP4K, PRPF31, PRPF39, PRPF40B, PRPF6, PRR14L, PRR18, PRR22, PRR3, PRR7, PRRT3, PRSS35, PRSS36,
PRSS57, PRSS8, PSAT1, PSD, PSMA1, PSMB11, PSMB6, PSMB7, PSMC3, PSMD1, PSMD11, PSMD12, PSMD6, PSMD8, PSMD9, PSME3, PSMG3, PSPH, PTBP1, PTCH1, PTEN, PTGES2, PTGIR, PTMA, PTMS,
PTOV1, PTP4A2, PTPMT1, PTPN14, PTPN4, PTPN6, PTPN9, PTPRG, PTPRH, PTPRK, PTPRM, PTPRN, PTPRU, PUF60, PUM1, PURA, PURB, PUS7, PXMP2, PXMP4, PYCR2, PYROXD1, QDPR, QKI, QTMAN,
QTRT1, R3HCC1, RAB13, RAB14, RAB17, RAB19, RAB1B, RAB25, RAB26, RAB2B, RAB30, RAB34, RAB35, RAB36, RAB3D, RAB8A, RABAC1, RABEPK, RABL2A, RAC3, RAD1, RAD21L1, RAD52, RAF1, RAI1,
RANBP1, RANBP10, RANBP9, RANGRF, RAP1GAP, RAP2A, RAPGEF1, RARA, RARG, RASAL1, RASD1, RASSF4, RASSF7, RAVER1, RAX, RBBP5, RBBP6, RBBP7, RBFOX2, RBM12, RBM15B, RBM17, RBM19, RBM22, RBM25,
RBM34, RBM42, RBM45, RBM5, RBPJ, RC3H2, RCBTB2, RCC1, RCC2, RCHY1, RCOR2, RCOR3, RDH8, RELA, RELL2, RENBP, REPIN1, REPS1, RER1, RERG, REST, RETN, REV1, RFFL, RFK,
RFX2, RFXAP, RGMB, RGS14, RGS19, RGS6, RGS9, RHBDL1, RHBG, RHEB, RHOB, RHOC, RHOF, RHOG, RHOT1, RHOT2, RHPN2, RIC8A, RILP, RIMBP3B, RIMBP3C, RIMKLA, RIN1, RING1, RINT1,
RIOK3, RIPK2, RIPPLY1, RMND5A, RMND5B, RNASE1, RNASE2, RNASEH1, RNASEH2B, RND2, RNF103, RNF125, RNF126, RNF130, RNF141, RNF151, RNF166, RNF169, RNF181, RNF19A, RNF208, RNF214, RNF220, RNF222, RNF224,
RNF26, RNF39, RNF43, RNF44, RNF5, RNF7, RNH1, RNMT, RNPS1, ROCK1, ROPN1, ROR1, RPA2, RPAIN, RPAP1, RPAP2, RPL13A, RPL18, RPL18A, RPL23A, RPL24, RPL26, RPL27, RPL27A, RPL29,
RPL3, RPL36, RPL36AL, RPL3L, RPL4, RPL41, RPL8, RPLP1, RPP14, RPP25, RPRM, RPS11, RPS12, RPS13, RPS14, RPS15, RPS16, RPS19BP1, RPS2, RPS20, RPS21, RPS25, RPS26, RPS27L, RPS3,
RPS3A, RPS6, RPS7, RPS9, RPTN, RRH, RRM1, RRP1, RRP15, RRP1B, RRP9, RRS1, RSBN1, RSF1, RSPH9, RSPO3, RTBDN, RTEL1, RTN2, RTN3, RTN4R, RTN4RL1, RTP3, RTTN, RUFY1,
RUFY3, RUMY1, RUMY2, RUMY4, RUNDC1, RUNDC3A, RUSC1, RUVBL2, RWDD3, RXRB, RYK, RYR2, S100A1, S100A13, S100A14, S100A2, S100A3, S100A4, S100A5, S100A6, S100PBP, S1PR5, SACK1E, SACM1L, SAFB,
SAFB2, SALL4, SAMD10, SAMD14, SAP30, SARDH, SASH1, SAT1, SBF2, SBK1, SCAF11, SCAF8, SCAMP1, SCAMP3, SCAMP4, SCAMP5, SCAND1, SCAP, SCARA3, SCARF1, SCG2, SCG3, SCGB1C1, SCLT1, SCN2B,
SCN4B, SCNN1A, SCRIB, SDCCAG8, SDF2, SDF2L1, SDHB, SDHC, SDK1, SDR39U1, SEC13, SEC22A, SEC22B, SEC22C, SEC62, SECISBP2, SEMA3B, SEMA3C, SEMA4A, SEMA4C, SEMA5A, SEMA6A, SENP3, SENP5, SEPSECS,
SERINC5, SERPINB6, SERPINB8, SERTAD2, SET, SETBP1, SETD1B, SETD3, SETDB2, SEZ6L2, SF3A1, SF3A2, SF3A3, SF3B2, SF3B5, SFTA2, SFXN2, SGCA, SGCB, SGK1, SGPL1, SGSM2, SH2B1, SH2B2, SH2B3,
SH2D3C, SH3GLB1, SH3GLB2, SH3RF2, SHANK1, SHARPIN, SHC4, SHCBP1L, SHF, SHH, SHMT2, SHOC2, SHPRH, SIAH1, SIDT2, SIGLEC10, SIGLEC9, SIGMAR1, SIK2, SIL1, SIN3A, SIPA1L3, SIRT1, SIRT2, SIRT4,
SIT1, SIVA1, SIX1, SIX2, SIX3, SIX5, SKA1, SKAP2, SKIL, SKP2, SLAIN2, SLC11A1, SLC11A2, SLC12A6, SLC12A9, SLC16A10, SLC16A14, SLC17A7, SLC17A9, SLC19A2, SLC1A5, SLC24A1, SLC25A15, SLC25A16, SLC25A19,
SLC25A22, SLC25A29, SLC25A32, SLC25A35, SLC25A36, SLC25A39, SLC25A40, SLC25A44, SLC25A47, SLC26A8, SLC27A4, SLC27A5, SLC2A11, SLC2A4, SLC30A5, SLC30A7, SLC33A1, SLC34A1, SLC34A3, SLC35A4, SLC35B2, SLC35C1, SLC35E1, SLC37A3, SLC37A4,
SLC38A2, SLC39A1, SLC39A11, SLC39A13, SLC39A2, SLC39A3, SLC39A4, SLC39A7, SLC39A9, SLC43A1, SLC44A1, SLC44A4, SLC5A5, SLC67A1, SLC6A5, SLC6A6, SLC75A1, SLC7A14, SLC7A4, SLC7A5, SLC7A7, SLC8A2, SLC9A1, SLCO4C1, SLCO5A1,
SLITRK3, SLTM, SLURP1, SLX1A, SLX1B, SMAD4, SMAD5, SMAP1, SMARCA4, SMARCC2, SMARCD1, SMC3, SMG6, SMO, SMTNL1, SMUG1, SNAP29, SNAPC2, SNAPC3, SNAPC4, SNAPC5, SNCG, SND1, SNRNP70, SNRPA1,
SNRPB, SNRPD1, SNRPE, SNRPG, SNX1, SNX17, SNX18, SNX22, SNX25, SNX3, SNX32, SOAT1, SOCS3, SOS1, SOST, SOX12, SOX13, SOX15, SOX18, SOX4, SP1, SP4, SP5, SP7, SP8,
SPACA4, SPAG16, SPAG4, SPATA18, SPATA20, SPATA2L, SPATS2, SPDYE1, SPDYE6, SPECC1, SPECC1L, SPEF1, SPEM1, SPEN, SPG11, SPHK2, SPIB, SPOCD1, SPOP, SPP1, SPPL2B, SPR, SPRED3, SPRY2, SPRYD4,
SPRYD7, SPSB2, SPTLC1, SQLE, SQSTM1, SRA1, SRCIN1, SREBF2, SRF, SRL, SRM, SRP9, SRR, SRRD, SRRM3, SRRM5, SRRT, SRSF4, SRSF7, SRXN1, SS18L2, SSBP2, SSNA1, SSR1, SSTR2,
SSTR3, ST3GAL2, STAC3, STAG1, STAG2, STARD10, STARD3, STARD7, STAT1, STAU2, STC2, STIM1, STIM2, STK10, STK11, STK11IP, STK17A, STK25, STK32B, STMN3, STOML1, STRA6, STRADB, STRN3, STUB1,
STX12, STX16, STX18, STX1A, STXBP1, STYX, SUCLA2, SUFU, SUGT1, SULF2, SULT1A3, SULT1A4, SULT2A1, SUMF2, SUMO3, SUPT3H, SUPT5H, SUPT6H, SUSD2, SUSD3, SUV39H2, SUZ12, SVIL, SYCP2, SYNC,
SYNGAP1, SYNGR3, SYNGR4, SYNM, SYNRG, SYT1, SYT17, SYT7, SYVN1, TAB1, TACC2, TACR2, TADA1, TADA2B, TADA3, TAF6L, TALDO1, TAOK1, TAOK2, TARS2, TAS2R38, TAT, TATDN3, TBC1D13, TBC1D14,
TBC1D17, TBC1D19, TBC1D22A, TBC1D23, TBC1D24, TBC1D28, TBC1D4, TBCB, TBCCD1, TBCE, TBL1X, TBL3, TBX10, TBX2, TBX6, TCEA2, TCEAL1, TCF25, TCF4, TCF7L1, TCF7L2, TCHP, TCP1, TCP10L, TCTN1,
TCTN3, TDG, TDP1, TDP2, TDRD7, TDRD9, TEAD4, TESK2, TFAP2A, TFAP2C, TFAP4, TFB2M, TFDP2, TFEB, TFIP11, TFPT, TGFA, TGFB1I1, TGFBR1, TGIF1, TH, THAP1, THAP11, THAP4, THAP5,
THAP6, THAP7, THBS3, THG1L, THNSL1, THOC1, THOC5, THOC6, THPO, THRAP3, THRSP, THTPA, THUMPD1, THYN1, TIAL1, TIFAB, TIGD1, TIGD4, TIMCC, TIMELESS, TIMM10, TIMM13, TIMM22, TIMM44, TIMM50,
TIMM9, TLCD1, TLE3, TLE6, TLL2, TLR5, TLR9, TLX2, TM2D2, TM7SF2, TM7SF3, TM9SF1, TMBIM6, TMC1, TMC4, TMC7, TMCC1, TMCC2, TMCO2, TMED2, TMED9, TMEM102, TMEM106B, TMEM106C, TMEM107,
TMEM11, TMEM135, TMEM141, TMEM143, TMEM145, TMEM150A, TMEM17, TMEM170A, TMEM175, TMEM177, TMEM179B, TMEM198, TMEM200C, TMEM201, TMEM203, TMEM205, TMEM219, TMEM223, TMEM237, TMEM41B, TMEM44, TMEM47, TMEM52, TMEM54, TMEM59L,
TMEM63A, TMEM65, TMEM86B, TMEM87A, TMEM88, TMEM97, TMOD3, TMOD4, TMPO, TMSB10, TMTC2, TMTC3, TNF, TNFAIP1, TNFRSF12A, TNFRSF14, TNFRSF1A, TNFRSF21, TNFSF13, TNIP1, TNK2, TNKS, TNNI3, TNNT1, TNPO2,
TNR, TNRC18, TNXB, TOB2, TOMM6, TOP1, TOP3B, TOPORS, TOR1AIP1, TOR1AIP2, TOX4, TP53, TP53BP1, TP53BP2, TP53I3, TPH2, TPI1, TPM1, TPM4, TPMT, TPRA1, TPRG1L, TPSAB1, TPSB2, TPSD1,
TPSG1, TPST1, TRADD, TRAF4, TRAF7, TRAK2, TRAM1, TRAPPC3, TRAPPC4, TRAPPC5, TRAPPC6B, TRAPPC8, TRAPPC9, TREH, TRERF1, TREX1, TRIAP1, TRIB1, TRIL, TRIM13, TRIM16, TRIM28, TRIM31, TRIM37, TRIM40,
TRIM41, TRIM46, TRIM59, TRIM7, TRIM8, TRIP4, TRIP6, TRMT2A, TRMT61B, TRNAU1AP, TRNP1, TRPC3, TRPC4AP, TRUB2, TSC1, TSC22D1, TSC22D2, TSC22D4, TSEN2, TSEN34, TSEN54, TSFM, TSGA13, TSKS, TSKU,
TSLIG3B, TSLIG3C, TSN, TSNAXIP1, TSPAN10, TSPAN17, TSPAN4, TSPAN9, TSPO2, TSR1, TSSC4, TSSK2, TSSK4, TSSK6, TTC19, TTC21B, TTC23, TTC27, TTC39B, TTC4, TTC9C, TTLL10, TTLL12, TTLL13, TTLL3,
TTLL4, TTLL5, TTLL6, TUBA1C, TUBB, TUBGCP3, TUFM, TUFT1, TUT1, TWF2, TXNDC9, TXNIP, TYRO3, TYSND1, TYW1B, U2AF2, U2SURP, UAP1L1, UBA3, UBA52, UBAC1, UBAP2, UBB, UBC, UBE2D2,
UBE2E2, UBE2F, UBE2G2, UBE2K, UBE2L3, UBE2M, UBE2W, UBE2Z, UBE3A, UBE4B, UBFD1, UBL7, UBP1, UBQLN4, UBR2, UBR4, UBR5, UBR7, UBTF, UBXN11, UBXN2A, UBXN4, UBXN6, UCHL5, UCKL1,
UCN2, UFSP1, UGCG, ULK1, UNC13D, UNC45A, UNC5B, UNC5CL, UNC93B1, UNKL, UPF1, UPK2, UPK3A, URM1, USHBP1, USP12, USP15, USP18, USP22, USP3, USP35, USP39, USP42, USP45, USP5,
USP53, USP8, USPL1, UST, UTP15, UTP3, VAMP2, VAMP4, VAMP8, VANGL2, VAPA, VARS2, VAT1, VCAN, VCF1, VCP, VDR, VEGFA, VEZT, VIL1, VKORC1, VMO1, VPS13A, VPS13C, VPS18,
VPS33A, VPS36, VPS4A, VPS72, VRK2, VSIG2, VTA1, WASF2, WASL, WBP11, WBP2, WDFY1, WDFY2, WDR11, WDR20, WDR31, WDR35, WDR36, WDR4, WDR41, WDR47, WDR48, WDR55, WDR59, WDR6,
WDR73, WDR87, WDR90, WEE1, WHR1, WIZ, WNT4, WNT7B, WRAP53, WRNIP1, WWC2, WWP1, XKR8, XPO5, XPO7, XRCC1, XRN1, XTBD1, XYLB, YAP1, YARS2, YBX2, YDJC, YIF1B, YJEFN3,
YLPM1, YPEL3, YPEL4, YTHDC1, YTHDF1, YWHAB, YWHAE, YY1, ZBTB11, ZBTB2, ZBTB32, ZBTB33, ZBTB35, ZBTB4, ZBTB45, ZBTB6, ZBTB7B, ZC3H10, ZC3H18, ZCCHC4, ZCCHC7, ZCWPW1, ZDHHC1, ZDHHC12, ZDHHC17,
ZDHHC5, ZDHHC8, ZER1, ZFAND2B, ZFAND6, ZFHX2, ZFHX4, ZFP14, ZFP36L1, ZFP36L2, ZFP90, ZFP91, ZFPL1, ZFPM1, ZFX, ZFYVE1, ZFYVE19, ZFYVE26, ZFYVE28, ZG16, ZHX1, ZIC2, ZIC5, ZIK1, ZKSCAN5,
ZMIZ1, ZMPSTE24, ZMYM2, ZMYM5, ZMYND19, ZNF101, ZNF143, ZNF146, ZNF148, ZNF174, ZNF18, ZNF181, ZNF197, ZNF219, ZNF225, ZNF24, ZNF250, ZNF26, ZNF276, ZNF277, ZNF282, ZNF286A, ZNF296, ZNF3, ZNF311,
ZNF318, ZNF326, ZNF329, ZNF335, ZNF34, ZNF341, ZNF347, ZNF358, ZNF385A, ZNF394, ZNF395, ZNF397, ZNF398, ZNF408, ZNF416, ZNF425, ZNF432, ZNF436, ZNF451, ZNF484, ZNF503, ZNF512B, ZNF513, ZNF517, ZNF518B,
ZNF521, ZNF527, ZNF554, ZNF564, ZNF565, ZNF575, ZNF576, ZNF580, ZNF581, ZNF596, ZNF597, ZNF598, ZNF608, ZNF622, ZNF638, ZNF664, ZNF678, ZNF681, ZNF683, ZNF692, ZNF703, ZNF704, ZNF706, ZNF707, ZNF740,
ZNF746, ZNF747, ZNF76, ZNF768, ZNF770, ZNF771, ZNF775, ZNF782, ZNF821, ZNF843, ZNF862, ZNFX1, ZNHIT1, ZNHIT2, ZNHIT3, ZNRF1, ZSCAN2, ZSWIM4, ZSWIM7, ZW10, ZWILCH, ZXDC, ZZEF1

Study: PMID:21924763
